miR-128-3p
Mus musculus, TargetScan Mouse

Method: predicted from conserved seed matches in 3' UTRs; 8mer sites are usually the strongest, then 7mer-m8 and 7mer-A1

Predicted targets whose best site is 7mer-1a (367):
1110002L01Rik, 1700008O03Rik, 2410004B18Rik, Abhd17c, Abl2, Acsl1, Acta2, Acvr1, Acvr1c, Adam19, Adamts10, Adcy6, Adgrg6, Afap1, Agfg1, Ago2, Agpat3, Akirin1, Alg9, Ank2, Appbp2, Aqp11, Arfgef1, Arhgap1, Arid2,
Arx, Atp11c, Atp2b1, B3gnt7, Bbx, Bcl3, Bex3, Bicc1, Bltp1, Bmp2k, Bmp3, Brat1, Brpf3, Brwd3, Cab39, Cacna1a, Cacna2d3, Cacnb2, Cacybp, Capza1, Cbfa2t3, Cbfb, Ccm2, Ccng1, Ccnj,
Ccnk, Ccnt2, Ccny, Cd2ap, Cdh11, Cdh5, Cdk18, Cds1, Cep135, Chka, Chst1, Cipc, Ckap4, Clcn3, Colgalt2, Cpeb3, Cpeb4, Creb1, Crebrf, Csdc2, Csrnp1, Csrp2, Cyrib, Dkk2, Dll4,
Dnajc13, Drosha, Dusp5, Dynll2, E2f6, E2f7, Ebf3, Edar, Edem3, Ednra, Edrf1, Efna2, Efnb2, Ehd3, Ehf, Eid1, Eif5, Elavl2, Elfn2, Ell2, En2, Epb41, Epb41l4a, Erg, Eya1,
Eya4, Fam133b, Fam193b, Fam222a, Fam222b, Fam91a1, Fbxl14, Fbxw7, Fga, Fgd6, Fgf14, Flrt3, Fosb, Foxo1, Foxp2, Fubp1, Fzd3, Fzd7, Gab1, Galnt3, Galnt7, Garem1, Gata2, Gcc2, Gfpt1,
Glra2, Gm20431, Gm5819, Gmps, Gng12, Gns, Gosr2, Gpr174, Grb2, Grem1, Gria4, Grm5, Gspt1, Gtf2a1, Gucy1a2, Hapln1, Hcn4, Heg1, Hivep3, Hnrnpf, Hoxa10, Hoxa5, Hoxb8, Hoxc6, Hsp90aa1,
Hyou1, Ikzf2, Ikzf5, Ing5, Insr, Irf4, Itga2, Itsn2, Jmjd1c, Kbtbd8, Kcmf1, Kcnn3, Kctd4, Klf3, Klhl31, Kmt2c, Kpna3, Kpna6, Ksr1, Larp4, Lats1, Lifr, Limk1, Lonrf1, Lox,
Lpar6, Lrrc55, Lsm12, Lypd3, Lzts3, Macir, Mal2, Man1a, Man2a1, Maneal, Map2k4, Marcks, Matn3, Mbtd1, Mcoln2, Mdga1, Mdm4, Med14, Meis2, Mepce, Mfhas1, Mfsd2a, Mier3, Mknk2, Mmd,
Mstn, Mturn, Myef2, Myt1, N4bp1, Nabp1, Nbeal1, Ncoa7, Ndufs4, Nedd4, Nek6, Neto1, Neurl1b, Neurl4, Nfe2l2, Nipal4, Nln, Nol4, Npepps, Nr1d2, Nr2f2, Nr2f6, Nr5a2, Nrg1, Nrk,
Nrp2, Nrxn1, Nsd1, Ntn1, Oaf, Otx2, Pakap, Pappa, Paqr9, Pcnx1, Pde3b, Pdgfra, Pds5b, Peak1, Peli2, Pgm2l1, Phlpp2, Pik3ca, Pkia, Plag1, Plcxd2, Plekhh1, Plekhh2, Plk2, Plppr1,
Plppr5, Plxnd1, Pnisr, Pom121, Pou2f3, Ppara, Pparg, Prdm12, Prr16, Psen1, Ptgdr, Pura, Qki, Rad54l2, Rapgef2, Rasa2, Rbbp6, Rbm12b1, Rbm12b2, Rbm25, Rcan2, Rgs1, Rhot1, Rictor, Ripor2,
Rnf139, Rnf141, Ro60, Rora, Rpgrip1l, Rpn1, Rreb1, Rsbn1l, Rundc3a, Runx1, Rxra, Sass6, Satb2, Scaf11, Sema6a, Sema7a, Sfpq, Sfrp1, Sgpp1, Sik1, Six1, Skor1, Slc10a7, Slc1a2, Slc38a4,
Slc39a11, Slc5a9, Slc7a11, Slc9a7, Slc9a9, Slco5a1, Slitrk1, Smad9, Snap25, Sos1, Sowaha, Sox11, Spry1, Spry2, Srl, Srrd, Srsf1, Ss18l1, Ssh1, St14, St6galnac3, Stag1, Stimate, Stk39, Stx16,
Suco, Tapt1, Tbc1d4, Tbp, Tcim, Tet1, Tfam, Tgfbr3, Tgoln1, Tlk2, Tlnrd1, Tmbim6, Tmem170b, Tnik, Tnrc6a, Trappc8, Trim23, Trim24, Trip4, Trpv3, Ube2v1, Unkl, Usf3, Usp42, Usp46,
Vav3, Vegfb, Wdfy2, Wipf2, Wnk3, Wsb1, Zbtb34, Zbtb39, Zcchc24, Zfhx4, Zfp36l2, Zfp462, Zfp608, Zfp800, Zhx1, Zmat3, Zzz3

Predicted targets whose best site is 7mer-m8 (356):
Zfp385a Abcc5 Map4k5 Adamtsl1 Gdf11 Ndst1 Amd1 Atp8a1 Chrm2 Arhgap23 Smg1 Txndc12 Ulk1 Gpr149 Pogz Ptprb Kat7 Prdm16 Rsc1a1 Nipbl Adcy9 Adcyap1r1 Kdm7a Stk35 Cnih3
Fbxo32 Vwc2 Zfp24 Tacc1 Vcan Prr12 Nav3 Letmd1 Greb1l Wtap Efr3a Aplnr Nav2 Hipk3 Gria1 Tpcn1 Lrat Vgll3 Fam228a Myocd Mapk6 Ube2e2 Pln Tmeff1 Sox6
Slc35f1 Hipk2 Klhdc8a Ddx6 Ubn2 Erp44 Erlec1 Ikzf4 Aff4 Rorb Sp2 Ube2e3 Taf4 Wee1 Rras Tsc1 Smcr8 Flvcr1 Srp72 Cnr1 E2f3 Rlim Ccdc6 Cdyl2 Clic4
Mpp2 Ube2z Kcnd3 Tbc1d9b Nalf1 Kcnk10 Fam177a Crkl Timp4 Foxb1 En1 Ugcg Stk24 Mllt10 Slk Otud7a Dcbld2 Cdc6 Pde1b Gria3 Arhgef11 Kmt2a Cmtr1 Slc1a1 Tia1
Tgfb3 Lmtk2 Drp2 Pik3r1 Syt7 Jchain Cnot6 Elovl6 Nab1 Ano6 Col3a1 Dennd1b Ar Sipa1l3 Tagln2 Plxnc1 Prcp Samd12 Niban1 Dhcr24 Ca10 Tbc1d22b Bgn Dmtn Cdc14b
Phf20 Erc2 Socs5 Tmx1 Steap3 Zc3h12c Ss18 Tmod2 Pak2 Zeb1 Ptpn4 Pcdh1 Rab34 Hoxa9 Zc3h12b Cdk17 Zfp652 Pik3c2a Nalf2 Hadha Gabbr1 Lhx1 Lin28a Msantd3 Ltbp1
Abhd17b Marchf8 Canx Zfp236 Ctdspl Sorl1 Set Pfn4 Kif5b Cited2 Cd34 Axin1 Arrdc4 Dock11 Sirt1 Gabbr2 Insm1 Paip2 Ncan Pou3f3 Grin2b Selenoi Atp9a Fahd1 Cpox
Sfmbt2 Upf1 Tial1 Cpd Fbln2 Ago3 Clcn6 Peli3 Fxr2 Phf6 Xpr1 Cetn3 Col11a2 Rab35 Rims3 Igsf3 Ddah1 Vcf1 Prkd1 Agap1 Wasl Mief1 Ppp1r9a Hectd1 Coro1c
Mybl1 Vps4b D430041D05Rik Grin2d Zfp664 Tmem132e Foxo4 Cnot1 Slc6a1 Tbc1d25 Plcd4 Slco3a1 Slc25a37 Sash1 Mtmr12 Nova1 Ccdc88c Dcun1d2 Hgf Diras2 Mapre2 Ankrd13c Sp4 Adam10 Ccdc50
Btg2 Npas3 Tent4a Gcc1 Suz12 Naif1 Fam78a D5Ertd579e Gtf2a2 Nptx1 Ptpre Iffo2 Mpped2 Ldlrad3 Ildr2 Plekhm1 Syndig1 Rsbn1 Rasgef1b Nfib Phaf1 Slc8a1 Nus1 Txnip Setd7
Srek1 Mxi1 Pcm1 Nme6 Mipol1 Lrrc10b Pfkfb4 Clcn5 Arid4b Amer2 Plagl1 Jag1 Cbx5 Trabd Mtcl2 Mgat1 Sec61a1 Ddi2 Mme Ccdc134 Ccdc88a Rere Tfeb Shoc2 Dcun1d1
Hao1 Lrrc58 Tpd52l2 Rab3c Fads1 Ipo7 Umad1 Cplx3 F13a1 Ubxn7 Arfgap2 Ece1 Med13 Pfkm Kcnab1 Furin Tmem87b Adcy2 Lsm1 Chtf8 Dlg2 Dtna Tnfaip8 Rab11fip1 Lratd2
Fubp3 Tmem64 Med1 Ptpn5 Tmem229a Gabrg3 Gatad2b Dcaf7 Ppargc1a Tspan9 Fam177a2 Arhgef37 Prickle1 Dtx1 Mcf2l Lin7a Rnf38 Gapvd1 Megf11 Plod3 Sgcd Pou2f1 Mrpl16 Dnajb1 Fbxl17
Tstd2 Foxq1 Mcrip2 Nfia Baz2b Tmem151b Frmd4a Dgki Rnf125 Samtor Klf4 Strn4 Fign Arpp21 Tmem248 Ptbp2 Gimap6 Tcf4 Rad51d Mtmr10 Lsamp Mtdh Msn Slc7a4 Map3k12
Onecut2 Smap1 Smarca2 Rps6ka5 Fchsd1 Rab14

Predicted targets whose best site is 8mer (374):
Pde7b, Rcor3, Kirrel1, Cemip, Foxn3, Arhgap12, Ppp4c, Csf1, Prr18, Unc13c, Ngfr, Ephb2, Tmem240, Opn4, Rffl, Col18a1, Orc5, Tmem74b, Map2k7, Socs6, Asap1, Saal1, Dlk1, Septin12, Pax9,
Xirp2, Rnf144a, Atxn10, Mtnr1a, Rap1b, Ube2w, Slitrk3, Rab27a, Hycc1, Mapk10, Prkx, St8sia4, Adcy3, Vwc2l, Fbxo33, Itga5, Ercc6l, Syn3, Stk40, Trp53bp1, Dcun1d4, Dffa, Nxt2, Map3k2, Dcc,
Kcnj3, Nectin3, Mpped1, Nck1, Gabra6, Zfp275, Dtx4, Rhpn2, Arhgap18, Nek2, Pdpk1, Mapk14, Znrd2, Tmsb10, Cnga3, C130026L21Rik, Selenon, Ube2n, Tmem266, Spata2, Eif2s2, Naa15, Tmprss2, Aldh4a1, Ngp,
Med13l, Sh3bgrl2, Scai, Ccdc85c, Adora2b, Slc5a3, Unc5d, Met, Josd1, Emx2, D630045J12Rik, Cdip1, Ubr5, Gm6104, Mapk8ip3, Fbh1, Ppp2r1b, Ret, Pde1a, Camk1d, Bend4, Reln, Arl8b, Gatad2a, Slc39a13,
Bag2, Rybp, Rngtt, Hoxa13, Opa1, Mosmo, Aldh1l2, Slc24a4, Ttc39a, Ca7, Plagl2, 1700025G04Rik, Trim5, Ncapg2, Rnd3, Gsk3b, Fryl, Gpam, Ankrd6, Slc35f3, Acot11, Plekhm3, Hsf2, Sgms1, Stim2,
Tub, Kcnmb4, Gpx8, Mafg, Npr1, Cdh24, Eml1, Glipr2, Cables2, Lif, Adig, Arid1b, Fam184a, Dot1l, Nt5c1a, Plekhg1, Me2, Stk32a, Tnr, Fam120c, Neo1, Ppm1e, Ugt8a, Rps6kb1, Arhgap32,
Zc3h12d, Ctdsp2, Kcp, Ptprt, Pde3a, Rpp38, Kcnk12, Zfp827, Phb1, Nf1, Traf3, Pgap1, Iglon5, Tmtc2, Cd8a, Dcx, Mier2, AI467606, Ikzf1, Ttc28, Tanc2, Elmo1, Aldh5a1, Fam135b, Fut9,
Shisa6, Slc6a17, Fndc8, Slc22a23, Tmem267, Ak2, Tmem9b, Tril, Ikzf3, Ogfrl1, Ak4, Spty2d1, Pals2, Wnk1, Cetn2, Pitpnm2, Casc3, Tspo2, Mospd3, Tgif1, Tmem25, Mdfi, Hmgb3, Zfp618, Prex2,
Nrep, Cyp39a1, Atg2a, Sec24a, Enah, Thrb, Robo1, Nxph1, Apba2, Tmem128, Ino80d, Samd10, Med12l, Zfp704, Usp49, Rspo4, Diras1, Sfxn2, Spata24, Ca12, Stk32b, Ostf1, Ppig, Washc4, Szrd1,
Ptpn9, Sp1, Itpkc, Msi2, Spopl, Stox2, Smim10l2a, Ttc9, Hip1, Vegfc, Rai14, Tnfaip2, Cep128, Ncam1, Vangl1, Mtmr4, Dpy19l3, Snx12, Ywhab, Naa50, Kcna1, Gnpnat1, Tgfbr1, Cx3cl1, Ppme1,
Rgl2, Hic1, Sall4, Rara, Kif5c, Mapkapk3, Sv2a, Mboat2, Zbtb37, Gpd2, Or2a7, Rhbdf2, Unc80, Gltp, Nfx1, Bmi1, Hlx, H3f3b, Gpr135, Slc6a6, Snx18, Bmf, Vsir, Wnt3a, Lbh,
Kcnk2, Nptx2, Aff3, Notch2, Sema6d, Nrbf2, Pdhx, Bahd1, Rgs8, Col27a1, Kcnc2, Anks1, Mob1b, Arhgap21, Mdn1, Dcp2, Pard6b, Zfp397, Eeig1, Otulin, Agbl3, Ccdc92, Gorasp1, Ppif, Tmcc1,
Zbtb20, Sh2d3c, Abcb9, Pdia5, Nhs, Tnpo1, Vangl2, Dlgap3, AI593442, Ypel2, Dvl2, Tlx1, Gm10638, Pde8b, Isl1, Syt2, Wbp1l, Ypel3, Bcorl1, Sertad2, Mroh3, Commd8, Gys1, Atl3, Ncbp3,
Fbrsl1, Zfhx3, Hycc2, Lcor, Rskr, Ptgr3, Ikbke, Acad12, Srgap2, Mtss2, Acvr2a, Plscr1, Zfp36l1, Ces2e, Septin2, Ccdc71, Nebl, Ppfia2, Syt1, Ammecr1l, Gdf2, Clpp, Pde10a, Cacng2, Mnt,
Zfp488, Poglut1, Ppp1cc, Trim12c, Smad2, Tmem150b, Sh3rf1, Tceanc2, Grik3, Zkscan2, Gm16485, Ruvbl2, A930004D18Rik, Pex13, Phf24, Rab20, Irs1, Wdtc1, Ubr1, Neurod6, Syt13, Retreg3, Cabp1, Msl1
